regulation of collagen metabolic process
Homo sapiens, miEAA, miRPathDB GO Biological process mature

microRNAs (8):
- hsa-miR-106a-5p
- hsa-miR-148a-3p
- hsa-miR-18a-5p
- hsa-miR-200b-3p
- hsa-miR-200c-3p
- hsa-miR-223-3p
- hsa-miR-29b-3p
- hsa-miR-429
